Organism: Homo sapiens
Source: Probes & Drugs

Targets (5):
- CCNT1 (cyclin T1): biochemical pActivity 7.37
- CDK7 (cyclin dependent kinase 7): biochemical pActivity 5.74
- CDK9 (cyclin dependent kinase 9): biochemical pActivity 7.37
- FLT3 (fms related receptor tyrosine kinase 3): biochemical pActivity 9.67
- PIK3CA (phosphatidylinositol-4,5-bisphosphate 3-kinase catalytic subunit alpha): biochemical pActivity 6.7

Compound: PD085268
